Organism: Mus musculus
Source: CellMarker 2.0
Tissue: Lung
Condition: normal

Marker genes (1):
- Pecam1 (platelet/endothelial cell adhesion molecule 1): experiment (PMID 30872492)

Cell type: Pan–blood vessel cell, Lung
Papers: Two distinct interstitial macrophage populations coexist across tissues in specific subtissular niches. Science (New York, N.Y.) 2019 (PMID 30872492)
